Organism: Homo sapiens
Source: Harmonizome dataset GeneRIF Biological Term Annotations
Set type: biological term
Association: gene-biological term associations from literature-supported statements describing functions of genes
Measurement: association by literature curation

Genes (10):
- VEGFA (vascular endothelial growth factor A)
- PTGS2 (prostaglandin-endoperoxide synthase 2)
- PPARG (peroxisome proliferator activated receptor gamma)
- PTPN6 (protein tyrosine phosphatase non-receptor type 6)
- LAMP3 (lysosome associated membrane protein 3)
- CD209 (CD209 molecule)
- CXCR4 (C-X-C motif chemokine receptor 4)
- PTPN11 (protein tyrosine phosphatase non-receptor type 11)
- CCL20 (C-C motif chemokine ligand 20)
- SERPINF1 (serpin family F member 1)

Gene set: acuminatum
